# Tumoral calcinosis

Organism: Homo sapiens
Source: DisGeNET, curated associations
Class: Disease or Syndrome

Associated genes (42):
- FGF23 (fibroblast growth factor 23): score 0.40; CTD; 1 papers
- GALNT3 (polypeptide N-acetylgalactosaminyltransferase 3): score 0.38; CTD; 1 papers
- KL (klotho): score 0.31; CTD; 1 papers
- AHSG (alpha 2-HS glycoprotein): score 0.30; CTD; 1 papers
- ALPL (alkaline phosphatase, biomineralization associated): score 0.30; CTD; 1 papers
- BGLAP (bone gamma-carboxyglutamate protein): score 0.30; CTD; 1 papers
- C6 (complement C6): score 0.30; CTD; 1 papers
- CASP3 (caspase 3): score 0.30; CTD; 1 papers
- COL1A1 (collagen type I alpha 1 chain): score 0.30; CTD; 1 papers
- DMD (dystrophin): score 0.30; CTD; 1 papers
- EPO (erythropoietin): score 0.30; CTD; 1 papers
- FCGR1A (Fc gamma receptor Ia): score 0.30; CTD; 1 papers
- IL1B (interleukin 1 beta): score 0.30; CTD; 1 papers
- IL18 (interleukin 18): score 0.30; CTD; 1 papers
- ITGB1 (integrin subunit beta 1): score 0.30; CTD; 1 papers
- ITGB2 (integrin subunit beta 2): score 0.30; CTD; 1 papers
- JAK2 (Janus kinase 2): score 0.30; CTD; 1 papers
- LCN2 (lipocalin 2): score 0.30; CTD; 1 papers
- LSP1 (lymphocyte specific protein 1): score 0.30; CTD; 1 papers
- MMP2 (matrix metallopeptidase 2): score 0.30; CTD; 2 papers
- MMP9 (matrix metallopeptidase 9): score 0.30; CTD; 2 papers
- NOTCH1 (notch receptor 1): score 0.30; CTD; 1 papers
- PDGFB (platelet derived growth factor subunit B): score 0.30; CTD; 1 papers
- PDGFRB (platelet derived growth factor receptor beta): score 0.30; CTD; 1 papers
- POMC (proopiomelanocortin): score 0.30; CTD; 1 papers
- PTPN6 (protein tyrosine phosphatase non-receptor type 6): score 0.30; CTD; 1 papers
- CCL2 (C-C motif chemokine ligand 2): score 0.30; CTD; 2 papers
- SLC20A2 (solute carrier family 20 member 2): score 0.30; CTD; 1 papers
- SNAI2 (snail family transcriptional repressor 2): score 0.30; CTD; 1 papers
- SPN (sialophorin): score 0.30; CTD; 1 papers
- SPP1 (secreted phosphoprotein 1): score 0.30; CTD; 2 papers
- TGFB1 (transforming growth factor beta 1): score 0.30; CTD; 1 papers
- TIMP1 (TIMP metallopeptidase inhibitor 1): score 0.30; CTD; 1 papers
- TIMP2 (TIMP metallopeptidase inhibitor 2): score 0.30; CTD; 1 papers
- TP53 (tumor protein p53): score 0.30; CTD; 1 papers
- XPR1 (xenotropic and polytropic retrovirus receptor 1): score 0.30; CTD; 1 papers
- SLC22A6 (solute carrier family 22 member 6): score 0.30; CTD; 1 papers
- LY86 (lymphocyte antigen 86): score 0.30; CTD; 1 papers
- RIPK3 (receptor interacting serine/threonine kinase 3): score 0.30; CTD; 1 papers
- PYCARD (PYD and CARD domain containing): score 0.30; CTD; 1 papers
- CTC1 (CST telomere replication complex component 1): score 0.30; CTD; 1 papers
- COL18A1 (collagen type XVIII alpha 1 chain): score 0.30; CTD; 1 papers

UMLS: C0263628
